# prescutum

Organism: Drosophila melanogaster
Source: Alliance of Genome Resources curated wild-type expression

The anterior part of the mesothoracic tergum, partially separated from the scutum by the intrascutal suture and separated from the humerus by the prescutal suture (FBbt:00004573).

Genes expressed here (1):
- sc (scute): (third instar larval stage, in situ reporter) PMID:7649474

Further genes annotated to more specific terms (2):
- cv-2 (crossveinless 2)
- mirr (mirror)

Identifier: FBbt:00004582
Parent terms: is a sclerite; part of mesonotum
Child terms with annotated genes: presutural bristle (1); notopleural bristle (1)
